STAT4 (signal transducer and activator of transcription 4)
Homo sapiens, ChEA3 tissue library, hematopoietic

Content: genes co-expressed with the factor in samples of this tissue

Co-expressed genes (300):
CTB-1144G6.5, IQCF2, RP11-368J21.4, WARS1P1, GJA8, EIF4A1P12, PAFAH2, LPAR2, BEND3P2, CTD-2547E10.3, AP002381.2, ZNF76, RPL12P25, SLC35F3, CCDC150P1, RP11-182E14.1, CREM, CTD-2547E10.6, CMKLR1, ARHGAP12, RBMX2, RP11-1212A22.7, RGS7, GZMB, GGACT,
NPIPB9, CHST7, SPTLC1P5, BTBD8, SNX29P1, AC019097.7, RP11-468O2.1, TBL2, JADE1, SCOC, CYP2D6, PRCP, CD247, CYTH4, EIF4EP1, RP11-622A1.1, HS3ST1, TOP3BP1, RGS1, RP11-100G15.10, SH2D1B, SUB1P4, CTD-2165H16.3, PDZK1P1, MPPE1,
CD2, SZT2, TRDC, CYMP, RP11-330H6.5, KLRK1, HEXIM1, SFT2D2, FSAF1, ZNG1C, PRF1, NKIRAS2, CLIC3, OPN3, S1PR5, VAV2, GNLY, KIR2DL2, AC009120.3, RP4-791K14.2, HMGB3P32, ZAP70, IL32, IFT81, TRBJ1-4,
KIR3DL2, KIR2DL3, KIR3DL1, PVRIG, OAS1, ZDHHC20P1, KIR2DL1, TRBC1, GZMA, TMEM35A, SPON2, FGFBP2, TBC1D10B, HEATR9, SH2D2A, KIR2DS4, STAG3L5P, AURKAP1, L3MBTL2, CD160, KIR2DS1, TACC1, CSGALNACT2, IL2RB, MYOM2,
PLEKHF1, KIR2DS5, TRAJ55, TRBJ1-6, TRAJ35, DRC11, RP11-960H2.2, RP11-1217F2.19, ANKRD12, KLRF1, GNMT, KLRC1, ISY1, GU182357.5, DTHD1, TRDJ4, SAMD3, TIGIT, AF038458.4, PTPRCAP, ALKBH3, RP4-603I14.3, ZBTB40, ZNF266, TCN2,
S100PBP, CCL5, PIK3IP1, GZMM, WNT10A, CAB39L, IL2RG, XCL1, COPG1, HUS1B, TMEM234, AC005534.6, BMS1P12, FTH1P22, GPM6BP3, PTGDR, IL18RAP, KIR3DS1, VGLL1, RP1-97D16.1, FAM81B, CLIP3, CDK19, RPS15AP5, KLRD1,
CSAG2, ZNF814, FASLG, SH3D19, CD7, CDR2, PJVK, CTSW, CTD-3187F8.6, TRGV8, TTC38, TXK, TRGV5P, NUCKS1P1, CT45A2, HNRNPA1P57, BCAS2P1, HCST, TRGV7, SLAMF6, B4GALT6, MUC21, TC2N, GZMH, RP11-1217F2.22,
KLRB1, MIEN1, B2M, IGLL4P, KATNIP, MMP23A, EIF4E2P2, KLRC4-KLRK1, CD3D, TREX2, PACSIN1, AC087392.1, IL23A, CXCR6, TCEA2, SMIM29, HLA-E, RP4-742C19.12, PIBF1, PYHIN1, NCR1, TOR3A, PRSS53, TSPYL2, SLC1A7,
PGM5, TPST2, SYTL3, PRMT9, AOAH, COX6A2, FCRL6, RP11-570G20.1, CDHR1, RP11-365D23.2, TRBJ2-1, RP11-369J21.13, C9orf153, RPL5P23, LSM8, FBXO42, OPCML, CX3CR1, SIGLEC7, IFITM1, RP11-745A24.2, TTC39C, DUOX1, TRBC2, WNT1,
HTN1, KIR2DL5B, NMNAT1, TRBJ2-2, GHSR, AC009491.2, ABI3, LA16C-360H6.2, XCL2, TRAJ60, AC091180.1, TBC1D4, ARHGAP9, UBXN4, ERMN, HYI, RP11-631M6.3, RASA2, TICAM2, GIMAP4, AC109486.1, TRIM69, NPIPB8, MYL12A, GPR65,
TMC2, GZMK, AZGP1, ACSF3, SRPRB, CFAP97, CERS4, BCLAF3, SLX4IP, RP1-267D11.1, LCK, AC092106.1, STK25P1, SLAMF7, RBL2, NPY6RP, RP4-738P11.3, RP11-169D4.3, SH2D1A, SLC15A4, GPATCH11, KRTAP19-3, IGFL1P2, SCML4, MRPS17P5,
PHKB, MTCYBP10, RNF115, RP11-678B3.1, RP11-70K10.2, SIRPG, ALDH7A1P3, DNM1P30, PPIAP6, TUBB4BP1, AKAP19, DHODH, RP11-93I21.2, RP11-421N10.1, CD53, BMS1P9, NDUFA10, RP11-585K6.2, RP11-260A9.1, STEAP1B, VN1R6P, CLEC4C, KLRC2, TCF4, IKBKE
